cerebellar mossy fiber
Homo sapiens, Harmonizome dataset GO Cellular Component Annotations 2025

An axon arising from cerebellar projecting cells in the cochlea, vestibular nuclei, spinal cord, reticular formation, cerebellar nuclei and basilar pontine nuclei. Mossy fibers enter through all three cerebellar peduncles and send collaterals to the deep cerebellar nuclei, then branch in the white matter and terminate in the granule cell layer. Through this branching, a given mossy fiber can innervate several folia. Mossy fibers synapse on granule cells. The synaptic contacts are made at enlargements along the length of the mossy fiber called mossy fiber rosettes. The enlargements of the rosettes give the axons as mossy appearance in Golgi stained preparations. (Gene Ontology, GO_0044300)

Link: http://amigo.geneontology.org/amigo/term/GO:0044300
Set type: cellular component
Association: gene-cellular component associations from curated gene annotations
Measurement: association by literature curation

Genes (2):
NFIB DAB2IP
